# GOBP_SPECIFICATION_OF_NEPHRON_TUBULE_IDENTITY

Organism: Mus musculus
Source: MSigDB 2026.2.Mm, GO biological process

specification of nephron tubule identity

Members (5):
Irx3 Osr1 Hes5 Irx1 Irx2

Exact source: GO:0072081
